Set: FRONTOTEMPORAL DEMENTIA
Species: Homo sapiens
Database: Enrichr library GWAS Catalog 2025
Set type: genes mapped to variants associated with a trait
Resource: https://www.ebi.ac.uk/gwas

Genes (18):
PALM2AKAP2 HNF1B HLA-DRA GFRA2 TMEM184C CEP131 NECTIN2 HLA-DRB5 UNC13A ZCCHC24 TEPSIN RAB38 BTNL2 TMEM106B NEDD1 ATP9B NDUFAF8 NEIL2
